# regulation of protein export from nucleus

Organism: Mus musculus
Source: Gene Ontology annotations
Aspect: biological process
Evidence codes: IBA biological aspect of ancestor; IEA electronic annotation; IMP mutant phenotype; ISO sequence orthology; ISS sequence or structural similarity

Any process that modulates the frequency, rate or extent of the directed movement of proteins from the nucleus to the cytoplasm.

Genes annotated directly (13):
- Cdkn2a (cyclin dependent kinase inhibitor 2A): involved in, ISO
- Chchd4 (coiled-coil-helix-coiled-coil-helix domain containing 4): acts upstream of or within, IMP PMID:24101517
- Frat1 (frequently rearranged in advanced T cell lymphomas): involved in, ISO
- Frat2 (frequently rearranged in advanced T cell lymphomas 2): involved in, ISS
- Gsk3b (glycogen synthase kinase 3 beta): involved in, IEA; ISS; ISO
- Ifi27 (interferon, alpha-inducible protein 27): acts upstream of or within, IMP (regulates protein export from nucleus) PMID:22427340; ISO
- Peg12 (paternally expressed 12): involved in, ISO
- Ptpn11 (protein tyrosine phosphatase, non-receptor type 11): acts upstream of or within, IMP PMID:12937170
- Ptpn14 (protein tyrosine phosphatase, non-receptor type 14): involved in, ISS; IEA; ISO
- Sirt6 (sirtuin 6): involved in, IEA
- Sirt7 (sirtuin 7): involved in, IMP PMID:31075303; IEA
- Uhmk1 (U2AF homology motif (UHM) kinase 1): involved in, ISS; IBA; IEA; ISO
- Xpo1 (exportin 1): acts upstream of or within, IMP PMID:14981260

Complexes and other annotated entities (2):
- Nuclear export complex Frat2-Gsk3b: involved in, ISS
- Nuclear export complex Frat3-Gsk3b: involved in, ISS

Further genes annotated to more specific terms (29):
Bag3, Park7, Hdac3, Tpr, Cdk5, Ppm1a, Csprs, Fam76b, Xpo4, Sfn, Prkd1, Rapgef3, Txn1, Ctdspl2, Camk4, Rbm22, Sp100, Rangap1, Wipf1, Mllt6, Camk1, Anp32b, Mdm2, Ywhae, Bard1,
Prkaca, Emd, Gas6, Prpf4b

Identifier: GO:0046825
Synonyms: regulation of protein export from cell nucleus; regulation of protein export out of nucleus; regulation of protein transport from nucleus to cytoplasm; regulation of protein-nucleus export
Parent terms: is a regulation of intracellular protein transport; is a regulation of nucleocytoplasmic transport
Regulates: regulates protein export from nucleus
Child terms with annotated genes: negative regulation of protein export from nucleus (9); positive regulation of protein export from nucleus (22)
